# interpeduncular nucleus tegmentum

Organism: Danio rerio
Source: Alliance of Genome Resources curated wild-type expression
Aspect: zebrafish anatomy

Genes expressed here (18):
- ache (acetylcholinesterase (Yt blood group)): (Adult, RNA in situ) PMID:24327734
- adcyap1a (adenylate cyclase activating polypeptide 1a): (Adult, immunohistochemistry) PMID:19235874
- chrna2a (cholinergic receptor nicotinic alpha 2a subunit): (Adult, RNA in situ) PMID:24327734
- chrna2b (cholinergic receptor nicotinic alpha 2b subunit): (Adult, RNA in situ) PMID:24327734
- chrna5 (cholinergic receptor, nicotinic, alpha 5): (Adult, RNA in situ) PMID:24327734
- chrnb4 (cholinergic receptor nicotinic beta 4 subunit): (Adult, RNA in situ) PMID:24327734
- fosab (Fos proto-oncogene, AP-1 transcription factor subunit b): (Adult, RNA in situ) PMID:24327734
- galr2a (galanin receptor 2a): (Adult, RNA in situ) PMID:30903017; (Adult, RT-PCR) PMID:31474838
- galr2b (galanin receptor 2b): (Adult, RT-PCR) PMID:31474838; (Adult, RNA in situ) PMID:30903017
- kctd12.1 (potassium channel tetramerization domain containing 12, tandem duplicate 1): (Larval:Day 4, immunohistochemistry) PMID:17251263; (Larval:Day 4, immunohistochemistry) PMID:16207761; 5 more
- kctd12.2 (potassium channel tetramerization domain containing 12, tandem duplicate 2): (Hatching:Long-pec, immunohistochemistry) PMID:16207761; (Larval:Day 4, immunohistochemistry) PMID:17251263; 4 more
- kiss1 (KiSS-1 metastasis suppressor): (Adult, immunohistochemistry) PMID:21325050
- or30bt3 (odorant receptor family 30, subfamily BT, member 3): (Adult, RNA in situ) PMID:36944644
- pcdh19 (protocadherin 19): (Adult, RNA in situ) PMID:25612302
- septin3 (septin 3): (Adult, RNA in situ) PMID:28261064
- sst1.1 (somatostatin 1, tandem duplicate 1): (Larval:Protruding-mouth, RNA in situ) PMID:29339520
- sst2 (somatostatin 2): (Larval:Day 4, RNA in situ) PMID:21945073
- ucn1 (urocortin 1): (Adult, RNA in situ) PMID:17436299

Identifier: ZFA:0000903
Parent terms: is a tegmental nucleus; part of tegmentum
